negative regulation of fat cell differentiation
Mus musculus, Gene Ontology annotations

Any process that stops, prevents, or reduces the frequency, rate or extent of adipocyte differentiation.

Identifier: GO:0045599
Synonyms: down regulation of fat cell differentiation; down-regulation of fat cell differentiation; downregulation of fat cell differentiation; negative regulation of adipocyte cell differentiation; negative regulation of adipocyte differentiation
Parent terms: is a negative regulation of cell differentiation; is a regulation of fat cell differentiation
Regulates: negatively regulates fat cell differentiation
Child terms with annotated genes: negative regulation of white fat cell differentiation (2); negative regulation of beige fat cell differentiation (1); negative regulation of brown fat cell differentiation (5)
Aspect: biological process
Evidence codes: IBA biological aspect of ancestor; IDA direct assay; IEA electronic annotation; IGI genetic interaction; IMP mutant phenotype; ISO sequence orthology; ISS sequence or structural similarity

Genes annotated directly (48):
- Adipoq (adiponectin, C1Q and collagen domain containing): involved in, IDA PMID:12021245; IBA; IEA; ISO
- Ankrd26 (ankyrin repeat domain 26): acts upstream of or within, IMP (negatively regulates fat cell differentiation) PMID:21669876 | involved in, IMP PMID:22666460
- Asxl1 (ASXL transcriptional regulator 1): involved in, IDA PMID:21047783
- Axin1 (axin 1): acts upstream of or within, IDA PMID:10937998
- Bbs12 (Bardet-Biedl syndrome 12): acts upstream of or within, IMP (negatively regulates fat cell differentiation) PMID:22958920; IMP (occurs in adipose tissue) PMID:22958920; ISO
- Bmal1 (basic helix-loop-helix ARNT like 1): involved in, IMP PMID:22611086
- C1ql4 (complement component 1, q subcomponent-like 4): acts upstream of or within, IDA PMID:23449976
- Ccdc85b (coiled-coil domain containing 85B): involved in, IDA PMID:15644333; IMP PMID:22666460
- Ccn4 (cellular communication network factor 4): involved in, IDA PMID:28496206
- Ddit3 (DNA-damage inducible transcript 3): acts upstream of or within, IGI with Rnasel PMID:22441668
- Dlk1 (delta like non-canonical Notch ligand 1): involved in, IDA PMID:8500166
- E2f1 (E2F transcription factor 1): involved in, IDA PMID:11672531
- Enpp1 (ectonucleotide pyrophosphatase/phosphodiesterase 1): involved in, IMP PMID:17849011; IBA; ISO
- Fermt2 (fermitin family member 2): involved in, IMP (occurs in femur) PMID:29496737; IEA; ISO
- Foxo1 (forkhead box O1): involved in, IMP PMID:17681146; ISS
- Gata2 (GATA binding protein 2): acts upstream of or within, IMP (negatively regulates fat cell differentiation) PMID:16082385
- Gper1 (G protein-coupled estrogen receptor 1): involved in, IDA PMID:23871778
- Gps2 (G protein pathway suppressor 2): involved in, IMP PMID:22666460
- Id4 (inhibitor of DNA binding 4): acts upstream of or within, IMP (negatively regulates fat cell differentiation) PMID:20628571
- Insig1 (insulin induced gene 1): acts upstream of or within, IDA PMID:12869692
- Jag1 (jagged 1): acts upstream of or within, IDA PMID:15060169
- Jdp2 (Jun dimerization protein 2): acts upstream of or within, IDA (occurs in adipose tissue; negatively regulates fat cell differentiation) PMID:17464331
- Lrp6 (low density lipoprotein receptor-related protein 6): acts upstream of or within, IMP (negatively regulates fat cell differentiation) PMID:17888405
- Mir448 (microRNA 448): acts upstream of or within, IMP PMID:20719859 | involved in, IEA
- Mmp11 (matrix metallopeptidase 11): acts upstream of or within, IDA PMID:18622425
- Msx2 (msh homeobox 2): acts upstream of or within, IDA PMID:15175325
- Ncor2 (nuclear receptor co-repressor 2): acts upstream of or within, IMP (negatively regulates fat cell differentiation) PMID:19066220
- Ptgr3 (prostaglandin reductase 3): involved in, IMP PMID:23821743
- Rora (RAR-related orphan receptor alpha): involved in, IMP PMID:19324970
- Runx1t1 (RUNX1 translocation partner 1): involved in, IMP PMID:26774823
- Sirt1 (sirtuin 1): involved in, IMP PMID:15175761; IEA
- Sirt2 (sirtuin 2): involved in, IMP PMID:17681146; IMP PMID:19037106; IEA
- Sod2 (superoxide dismutase 2, mitochondrial): acts upstream of or within, IMP PMID:16219542
- Sort1 (sortilin 1): acts upstream of or within, IDA PMID:24928897
- Tcf7l2 (transcription factor 7 like 2, T cell specific, HMG box): acts upstream of or within, IMP PMID:10937998
- Tgfb1 (transforming growth factor, beta 1): involved in, ISS; IEA; ISO
- Tgfb1i1 (transforming growth factor beta 1 induced transcript 1): acts upstream of or within, IGI with Pparg (negatively regulates fat cell differentiation) PMID:15687259
- Tlcd3b (TLC domain containing 3B): acts upstream of or within, IMP PMID:23275342
- Trib2 (tribbles pseudokinase 2): involved in, IMP PMID:17576771
- Trib3 (tribbles pseudokinase 3): involved in, IMP PMID:17576771
- Trio (triple functional domain (PTPRF interacting)): involved in, IMP PMID:22666460
- Vegfa (vascular endothelial growth factor A): acts upstream of or within, IMP PMID:22886301
- Wnt1 (WNT family member 1): acts upstream of or within, IDA PMID:10937998; IDA (negatively regulates fat cell differentiation) PMID:15728361 | involved in, IMP PMID:10937998
- Wnt10b (WNT family member 10B): acts upstream of or within, IDA PMID:10937998; IDA (negatively regulates fat cell differentiation) PMID:12055200; IDA (negatively regulates fat cell differentiation) PMID:15728361 | involved in, IEA; ISO
- Wnt3a (WNT family member 3A): acts upstream of or within, IDA (occurs in preadipocyte) PMID:15796911; IDA (negatively regulates fat cell differentiation) PMID:17888405; IGI with Cebpd (negatively regulates fat cell differentiation) PMID:17888405; IGI with Cebpb (negatively regulates fat cell differentiation) PMID:17888405
- Wwtr1 (WW domain containing transcription regulator 1): acts upstream of or within, IGI with Pparg PMID:16099986 | involved in, IBA; IEA; ISO
- Zfp36l2 (zinc finger protein 36, C3H type-like 2): involved in, IDA PMID:22701344
- Zfpm2 (zinc finger protein, multitype 2): involved in, IMP PMID:20705609

Genes annotated directly: involved in, IEA; ISO (4):
- Bmp2 (bone morphogenetic protein 2)
- Smad3 (SMAD family member 3)
- Wnt5a (WNT family member 5A)
- Yap1 (yes-associated protein 1)

Genes annotated directly: involved in, ISO (4):
Nucb2, Mkx, Tnf, Lrp3

Further genes annotated to more specific terms (8):
St6gal1, Trpv4, Prdm16, Pin1, Appbp2, Slc7a10, Ehmt1, Flcn
